GO term: synaptonemal complex
Species: Homo sapiens
Database: Gene Ontology annotations
Description: A proteinaceous scaffold found between homologous chromosomes during meiosis. It consists of 2 lateral elements and a central element, all running parallel to each other. Transverse filaments connect the lateral elements to the central element.
Identifier: GO:0000795
Parent terms: is a synaptonemal structure
Child terms with annotated genes: lateral element (14); central element (7); transverse filament (1)
Aspect: cellular component
Evidence codes: IBA biological aspect of ancestor; IDA direct assay; IEA electronic annotation; ISS sequence or structural similarity; NAS non-traceable author statement; TAS traceable author statement

Genes annotated directly (21):
- UBE2I (ubiquitin conjugating enzyme E2 I): located in, TAS PMID:8610150
- SYCP3 (synaptonemal complex protein 3): is active in, IBA | located in, NAS PMID:27142324; IDA PMID:9774970
- SYCE1L (synaptonemal complex central element protein 1 like): is active in, IBA | located in, IEA
- FAM9B (family with sequence similarity 9 member B): is active in, IBA
- CCNB1IP1 (cyclin B1 interacting protein 1): colocalizes with, ISS; IBA; IEA | located in, IEA
- HORMAD1 (HORMA domain containing 1): is active in, IBA | located in, IEA
- SYCE1 (synaptonemal complex central element protein 1): is active in, IBA | located in, NAS PMID:27142324; IEA
- FAM9A (family with sequence similarity 9 member A): is active in, IBA
- SYCE3 (synaptonemal complex central element protein 3): located in, NAS PMID:27142324
- RNF212B (ring finger protein 212B): is active in, IBA | located in, IEA; ISS
- SYCP2 (synaptonemal complex protein 2): located in, NAS PMID:10341103; NAS PMID:27142324; IEA
- STAG3 (STAG3 cohesin complex component): located in, TAS PMID:10698974
- P3H4 (prolyl 3-hydroxylase family member 4 (inactive)): located in, TAS PMID:8862517; IEA
- TEX11 (testis expressed 11): colocalizes with, ISS; IEA
- SYCE2 (synaptonemal complex central element protein 2): located in, NAS PMID:27142324
- FKBP6 (FKBP prolyl isomerase family member 6 (inactive)): located in, ISS; IEA
- HORMAD2 (HORMA domain containing 2): is active in, IBA | located in, IEA
- SYCP1 (synaptonemal complex protein 1): located in, NAS PMID:27142324; IEA; ISS
- FAM9C (family with sequence similarity 9 member C): is active in, IBA
- TEX12 (testis expressed 12): located in, NAS PMID:27142324; IEA
- RNF212 (ring finger protein 212): colocalizes with, ISS | is active in, IBA | located in, IEA

Genes annotated directly: located in, IEA (8):
- HSPA2 (heat shock protein family A (Hsp70) member 2)
- MLH1 (mutL homolog 1)
- MSH4 (mutS homolog 4)
- PLK1 (polo like kinase 1)
- REC8 (REC8 meiotic cohesin complex component)
- SMC1B (structural maintenance of chromosomes 1B)
- SYN1 (synapsin I)
- WAPL (WAPL cohesin release factor)

Complexes and other annotated entities (1):
- Synaptonemal complex: located in, NAS PMID:27142324

Further genes annotated to more specific terms (11):
BLM, BRCA1, BRCA2, C14orf39, DMC1, KASH5, MEI4, RAD51, RPA1, SMC3, SYCP2L
